Gene list: regulation of protein phosphorylation (GO:0001932)
Species: Caenorhabditis elegans
Database: WormEnrichr library GO Biological Process GeneRIF Predicted zscore
Set type: genes predicted for the term from their co-expression with genes already linked to it

Genes (200):
dop-5, nrx-1, klp-4, ptp-3, unc-2, clp-4, mnk-1, ubc-8, plx-1, rimb-1, cest-26, sma-9, gcy-22, kcc-2, eat-6, Y71G10AR.4, nhr-119, lin-59, dgk-1, ten-1, rpm-1, kvs-3, mgl-3, unc-51, Y50D7A.8,
lgc-39, hif-1, T04C9.1, ida-1, unc-7, K09F6.10, dgk-3, ilcr-1, gei-17, gbb-1, mfsd-6, tsg-101, mpz-1, gck-4, frm-7, glt-4, unc-73, unc-34, zoo-1, nhr-6, ztf-7, nhl-2, unc-80, daf-3, zfp-1,
ipla-2, dgk-5, cebp-1, wdfy-3, tbc-14, qui-1, hda-4, vab-1, aat-3, ncr-1, tent-5, egl-8, myrf-2, skn-1, dkf-2, magi-1, dip-2, mrp-2, F53C3.5, bris-1, daf-8, scrm-1, rga-9, C44H9.5, mml-1,
Y71H2B.8, gei-8, rpi-2, slo-1, daf-4, unc-16, gfrl-1, eat-4, egl-4, rbc-1, unc-70, T28D6.5, tbc-8, ZK470.2, cdh-1, plx-2, hecd-1, K10C3.4, kpc-1, fnip-2, par-1, pde-1, dop-2, trp-2, mig-38,
F28C1.3, daf-5, R04E5.8, mca-3, frpr-19, fmil-1, grk-2, toe-4, pde-4, F54C8.6, dmsr-8, dop-6, unc-33, unc-9, nhr-88, ptl-1, jip-1, gpb-1, pde-6, pde-2, gpcp-1, unc-53, unc-14, akap-1, pqn-87,
lrk-1, adm-2, unc-11, let-765, sea-2, ceh-14, Y54G2A.26, unc-64, nipi-3, piki-1, dyn-1, vps-50, xbx-5, Y43F8C.3, unc-31, hpo-11, C15H9.4, olrn-1, C03H5.6, vhp-1, camt-1, unc-44, jnk-1, seb-3, spc-1,
unc-13, unc-10, zfh-2, jac-1, tpa-1, pde-3, rrf-2, C24A8.6, F32B5.7, plc-1, tub-2, unc-32, gap-1, unc-116, twk-2, unc-103, syg-1, tax-6, gpa-7, nhr-157, unc-104, rbc-2, lgc-56, nxf-1, kcnl-3,
mgl-2, cfi-1, egl-2, B0546.3, T28B11.1, nkb-1, arcp-1, unc-18, unc-79, ptp-1, trk-1, bug-1, rbf-1, lin-14, lev-10, Y39G10AR.11, glb-25, ckr-2, cst-2, nurf-1, nep-11, aex-3, abts-3, egl-10, tba-5
